GO term: membrane repolarization during ventricular cardiac muscle cell action potential
Species: Canis lupus familiaris
Database: Gene Ontology annotations
Description: The process in which ions are transported across a membrane such that the ventricular cardiomyocyte membrane potential changes in the direction from the positive membrane potential at the peak of the action potential towards the negative resting potential.
Identifier: GO:0098915
Parent terms: is a membrane repolarization during cardiac muscle cell action potential; is a ventricular cardiac muscle cell membrane repolarization; part of ventricular cardiac muscle cell action potential
Aspect: biological process
Evidence codes: IEA electronic annotation

Genes annotated directly: involved in, IEA (10):
A0A8I3P4I4, A0A8I3PYI8, DLG1, KCNE2, KCNE3, KCNE5, KCNH2, KCNJ8, KCNQ1, SCN2B
